regulation of hormone levels
Homo sapiens, miEAA, miRPathDB GO Biological process mature

microRNAs (12):
hsa-miR-125a-5p, hsa-miR-145-5p, hsa-miR-199a-5p, hsa-miR-203a-3p, hsa-miR-205-5p, hsa-miR-206, hsa-miR-30a-3p, hsa-miR-30e-3p, hsa-miR-4278, hsa-miR-4799-5p, hsa-miR-576-5p, hsa-miR-6826-5p
